ECC2
Homo sapiens, Harmonizome dataset DepMap CRISPR Gene Dependency

Extrahepatic Cholangiocarcinoma cell line (Cancer Dependency Map)

Link: https://depmap.org/portal/cell_line/ACH-001997
Set type: cell line
Association: gene-cell line associations by sensitivity of cell line to gene knockdown
Measurement: relative cell proliferation

Genes (492):
IRF6, CRB3, RNF121, CFAP184, TAB1, CLDN3, PPFIA1, PHLDB2, EMC10, PSEN1, SLC15A2, C5AR2, RAB32, PATJ, SLC39A6, SH3RF1, NR2F2, PTPRE, PLEKHG3, CDH1, MIDN, PSME4, EHBP1, F11R, FAM170A,
MAP2K7, ABI1, DGCR2, SDCCAG8, CNOT4, RIPK4, DHX34, TJP1, SASH1, RASSF7, PRKCI, HMHB1, CDRT15L2, CUL4B, TP53BP2, ABI3, HLCS, SEPTIN9, MTPN, DNAJC21, PROCR, CLDN4, MACO1, GDI2, FAM111A,
HLA-F, TTLL2, SMTNL2, GNB2, DEPDC1, KRT18, KIF12, IDH3G, APOA5, TAX1BP3, BAZ2B, CFAP410, NTHL1, PRKCD, MCU, RNF135, BEND3, ZC3H7B, PWWP3A, LPA, ZC3H6, CTTNBP2NL, JOSD1, ZNF263, S100A5,
TENT5A, INIP, NAV2, METTL2A, NSG1, SLC30A10, NBPF3, DOCK5, TCF7L2, PARD3, TNS3, UBOX5, OR5AN1, AFDN, ANGPTL2, PSG11, RTN1, PIAS3, PHF6, HOXD1, BEAN1, ACTR1B, SPATA12, KRT6A, EHBP1L1,
ERP29, LIMS2, CTNNA1, TSPAN8, RPS6KA4, BHLHE22, CCDC159, CHRNA3, NEMF, PHETA1, PDLIM5, KIF1B, B3GNT2, PSENEN, CMPK2, PIAS1, XAGE2, USP49, WASF2, NEK1, BAIAP2L1, LRRC7, ACTN4, PARD6B, TAOK3,
NDFIP2, PRKAR2A, PBRM1, SKOR1, MAP2, PPP1R14D, CRK, RAPGEF1, TBC1D14, PCP2, ZBTB14, ABCA8, TM2D1, ITPR1, LRRC25, CXCL3, TAPBPL, MSANTD1, NABP1, RAB14, MAP3K7, MAP2K5, IGHMBP2, GGCX, BCAR3,
SLC9A8, CDH26, ERC1, SLC35A4, RSU1, SRC, OR4P4, STK11, F3, SPTLC2, RIOK3, MESD, MN1, CTNNB1, SEMA3F, SYTL4, LAP3, ARHGEF35, ZBTB44, CALCR, KIF15, PCDHA5, ACVR1, HOXA13, CLU,
FABP6, ITGB1, GRAMD1C, FNDC3B, ZNF428, SIAH1, PTRHD1, DLG5, PCDHA11, EZR, SH3D19, FADD, USP32, MBNL2, CNKSR1, MRTFB, CCDC88B, PPP1R3D, PARP4, KIAA1549, FMNL2, CCDC93, CFAP36, ATP4A, CHUK,
TARBP2, MOB3B, TMEM151A, HRCT1, BRK1, ABCF3, IFI27L1, STK32A, PSME3IP1, ALX3, CSNK2A1, B9D1, CHID1, GUCD1, USP31, ITGAE, OR2AT4, ITGA3, SEPTIN14, UNC5D, NXPH3, ARHGEF26, TAB3, LCE3C, WDR93,
GNB1, VPS26A, RAPGEF5, EPO, MGAT5, ARHGAP29, PCDHGA1, RCAN2, TRIM63, GSTM2, PTPN4, ATP11A, TCL1A, OR5AP2, BAG3, DMBX1, RTCA, CCR2, PIGP, FARP1, ACTR5, SLC16A5, SFI1, NXPH4, CNTN1,
TRIM40, MGAT1, NEDD9, GABPB2, ANKRD37, C2CD2, G2E3, DENND6A, SCN3A, B2M, ZNF101, DCAF16, TPM4, GPATCH2L, ZNF750, SENP2, RIC8A, CLDN10, LZTFL1, NUPR1, TYROBP, PPP2R2C, EME2, SERPINB3, CANT1,
GALNT18, DNAI3, OR2T35, ARHGEF1, GRIN3B, MYO1C, ZNF443, SMYD4, MAP3K1, CD209, DMTF1, GAL3ST4, MYOT, ZNF488, B3GNT9, TMEM98, CERS2, DEGS1, NIT2, VIPAS39, TNRC18, HELZ2, MYO3B, BLCAP, RABIF,
SDF2L1, BTBD1, C11orf91, EHD1, FAM193A, ST6GALNAC1, IL11RA, NCSTN, BOC, CD70, NCOA5, CYP4B1, NAT2, APPL2, ZBTB2, DNHD1, TAS2R7, ZNF776, MATR3, DOT1L, MARK3, OR6B2, PHF8, ZFP1, BCAR1,
LAMP5, GUCA2A, CDC42EP1, GAA, NEUROG1, ZDHHC8, MARK2, NDST4, CGN, ZIK1, RFX8, FRAT2, CLDN17, YIF1B, MARCHF10, PRR22, VPS4B, GPR135, TGIF2, MAP2K1, SREBF1, SSR3, KLHL3, AKR1A1, ASH2L,
PLEKHG7, GNL1, AIF1, TM2D2, RAPH1, RSRP1, OR8I2, CYSRT1, GNA11, PRR15, LRIG1, BEST2, RBM27, OR2A14, GRAMD4, NR1I2, GPC2, COG2, XRCC4, INPP5E, RALBP1, OR5A2, LTK, CIMAP1B, SLC35D1,
PTTG1IP, GAB2, STT3B, PAK4, SLC3A1, VPS29, TBC1D22B, LDHA, PGPEP1, ARHGEF5, MAGEB3, PTRH1, CAPRIN1, STX8, TRPC7, ACVR1C, KCNA3, GSTA1, ZNF697, ZNF619, TMEM165, TGFBR3, TMSB15A, CSRP3, TRIM10,
VTI1A, LARP4B, PIK3CB, INHBB, KDM1A, PXN, PPP1R13B, GMEB1, SNCB, OR51D1, ZNF177, HSD3B1, RNF10, CCDC120, CTNND1, VEZT, CCS, SP3, AKAP12, DNASE1L2, SIN3B, SI, GPR161, TRMT10B, PLXNC1,
QSOX1, ARAP1, TTC9B, FAM120A, TMEM234, PARD6A, KCNA5, LHX9, PLK3, ZNF440, FLOT2, ADAMTS14, CHP1, ABCC8, OR4C11, PPP1R42, PPP6R3, CCP110, UBE3D, PPME1, OR2L13, SCGB1D1, PLCB3, OCIAD2, SERPINA12,
PSMF1, ARMS2, ZNF589, VCL, BLTP3A, ZNF12, TEAD1, HOXA10, SLC25A23, SLC22A25, CD300A, YAP1, LRRC58, TBL1XR1, KIF2C, DRAP1, CHST9, RIMBP2, MAN2B1, SDSL, GPR150, ZGPAT, GGNBP2, KRTAP19-3, STEAP2,
INTS13, ATMIN, TSGA10, SERPINF2, GPRASP1, GFAP, SRRD, EPB41L1, RIPOR3, PITPNM1, GLT1D1, FCGR2B, S100A1, STIMATE, H2BC18, MTCH1, AKR7A3
